# BIOCARTA_NO1_PATHWAY

Organism: Homo sapiens
Source: MSigDB C2, Enrichment Map gene sets

Genes (19):
- ACTA1 (actin alpha 1, skeletal muscle)
- BDKRB2 (bradykinin receptor B2)
- CALM1 (calmodulin 1)
- CHRM1 (cholinergic receptor muscarinic 1)
- CHRNA1 (cholinergic receptor nicotinic alpha 1 subunit)
- FLT1 (fms related receptor tyrosine kinase 1)
- FLT4 (fms related receptor tyrosine kinase 4)
- KDR (kinase insert domain receptor)
- KNG1 (kininogen 1)
- PDE2A (phosphodiesterase 2A)
- PDE3A (phosphodiesterase 3A)
- PDE3B (phosphodiesterase 3B)
- PRKACG (protein kinase cAMP-activated catalytic subunit gamma)
- PRKAR1A (protein kinase cAMP-dependent type I regulatory subunit alpha)
- PRKAR1B (protein kinase cAMP-dependent type I regulatory subunit beta)
- RYR2 (ryanodine receptor 2)
- SLC7A1 (solute carrier family 7 member 1)
- TNNI1 (troponin I1, slow skeletal type)
- VEGFA (vascular endothelial growth factor A)
